Transcription factor: ZNF518B (zinc finger protein 518B)
Species: Homo sapiens
Database: ChEA3 tissue library, urinary
Content: genes co-expressed with the factor in samples of this tissue

Co-expressed genes (300):
N4BP2, SMARCAD1, ZNF197, SPAST, ZNF772, SIKE1, REST, MARCHF7, ARL5B, SP3, ZNF644, RO60, SF3B1, CGGBP1, PRKD3, PIKFYVE, PANK3, PPP4R2, ZNF721, DHX15, ZNF776, ZC3H11A, EML4, EPHA4, EXOC5,
RLF, ZFYVE16, KCTD20, ELMOD2, FASTKD2, PDIK1L, ZNF501, APPL1, KIAA1143, ZMYM4, PDS5A, TMEM184C, ZMYM1, ADGRL3, MYNN, ZYG11B, KDM5B, RALGPS2, EDEM3, FOXN2, ZBTB10, ZNF180, USP38, CSRNP3, SLC39A10,
CEP68, AQR, PYGO1, ZNF12, FEM1B, ZNF654, SOCS5, RBAK, TIA1, RBM12, SESN3, DICER1, MED23, TSLIG2, ZNF260, ZNF354C, ALMS1, ZBTB34, ZNF35, ZNF507, PKN2, ZBTB41, ZMYM2, TBL1XR1, ZNF510,
ETAA1, ZNF678, SENP7, CENPC, ZNF543, SKIL, ZFX, VPS8, FYTTD1, TASOR, ALG10B, CCNT2, TARBP1, HNRNPLL, MGA, TNPO1, ZNF148, MIER3, ZNF304, ZNF616, SYDE2, ZNF502, NOTCH2, ZZZ3, LCORL,
MIB1, RAB3GAP2, DCP2, SEPTIN11, TRMT13, ZNF92, ZNF181, DCAF17, SESTD1, ZIK1, PCM1, RMND5A, RAPGEF2, ATF7IP, APPBP2, AASDH, PLAG1, RAB33B, CFAP97, SCAF8, MFSD8, DPY19L3, ZNF770, KCNT2, ZNF805,
NFXL1, SMAD5, NBAS, CAMK2D, SOS1, TRAPPC11, RGPD6, PHF3, MAP3K2, TNKS, MAN1A2, GCFC2, RANBP2, SCAF11, PRPF40A, SETD2, CRNKL1, SKIC3, SEMA3D, PIK3R4, MFN1, TCF12, WDFY1, EPM2AIP1, TMEM237,
MRPS30, MFAP3, THAP12, ZNF134, APAF1, ZNF254, HELZ, CMTR2, ABCA11P, PABPC4L, POGLUT1, ZNF460, KIAA1586, DCUN1D1, PLEKHA8, ZNF441, RASA2, CTDSPL2, POLR2M, WDR36, ICE1, FBN2, AGGF1, SETX, KIDINS220,
FAT4, SLC12A2, CRYBG3, SLC25A36, CMTM6, NEK7, CRBN, DNAJB14, USP34, BNIP2, ZNF286A, SAMTOR, STAM2, JADE3, EFCAB7, EXOC8, USP37, RAP2A, CCNT1, GTF3C3, RP11-366M4.11, FAM171B, ARPP19, RBPJ, ARL5A,
SRBD1, AGO4, PCNX1, ZFP28, SMCHD1, ASTE1, ZBTB37, ZDBF2, CHML, KLHL28, PGM3, RIF1, CILK1, PMS1, GPBP1, ERCC6L2, CLASP2, SCYL2, BTBD8, TOGARAM1, PPP4R3B, GNA13, USO1, MIS18BP1, TRNT1,
CEP170, BTBD3, CEP97, GNPDA2, KLF12, OPA1, FAM117B, QSER1, DHX36, LATS1, G2E3, PTPN13, ZFP62, LDAH, ZNF551, HEATR5B, PHACTR2, ATR, ROCK2, PIK3C2A, CHM, MAP3K1, CTNNB1, SLC10A7, ZFYVE9,
ATP8A1, ASB7, ZNF594, GOLGB1, U2SURP, BMPR2, RNF169, ADGRL2, NSD1, SPICE1, EEIG2, RCHY1, ZNF627, TPR, ZNF141, SELENOI, RGPD8, FNDC3A, IREB2, BBX, FHIP2A, FAM20B, KIF2A, MLH3, ICE2,
ACSL3, ANGEL2, XPO4, SLF2, ACAP2, ZBED6, SMAD4, PCDH18, GAB1, GDAP2, RPE, FAM169A, CAMSAP2, SOCS4, KIF5B, ZNF292, BPTF, CCDC39, ZNF138, SRFBP1, XRCC5, ZNF229, SLC4A7, SUCO, TTC14
